Organism: Xenopus tropicalis
Source: Alliance of Genome Resources disease annotations
Evidence codes: IEA electronic annotation

Associated genes (146):
- actr1a (ARP1 actin related protein 1 homolog A): marker via orthology, IEA based on ACTR1A (Hsa)
- acvr2a (activin A receptor type 2A): implicated via orthology, IEA based on ACVR2A (Hsa)
- ada (adenosine deaminase): marker via orthology, IEA based on ADA (Hsa) | implicated via orthology, IEA based on ADA (Hsa)
- ada.2 (adenosine deaminase, gene 2): marker via orthology, IEA based on ADA (Hsa) | implicated via orthology, IEA based on ADA (Hsa)
- akt1 (AKT serine/threonine kinase 1): implicated via orthology, IEA based on AKT1 (Hsa) | marker via orthology, IEA based on Akt1 (Rno); IEA based on AKT1 (Hsa)
- apaf1 (apoptotic peptidase activating factor 1): marker via orthology, IEA based on Apaf1 (Rno)
- apc (adenomatous polyposis coli): implicated via orthology, IEA based on Apc (Rno)
- apcs.2 (amyloid P component, serum, gene 2): marker via orthology, IEA based on Crp (Rno)
- apcs.3 (amyloid P component, serum gene 1): marker via orthology, IEA based on Crp (Rno)
- arid1a (AT-rich interaction domain 1A): implicated via orthology, IEA based on ARID1A (Hsa)
- atg101 (autophagy related 101): marker via orthology, IEA based on ATG101 (Hsa)
- atr (ATR serine/threonine kinase): implicated via orthology, IEA based on MEC1 (Sce); IEA based on ATR (Hsa)
- axin1 (axin 1): marker via orthology, IEA based on Axin1 (Rno)
- bad (BCL2 associated agonist of cell death): implicated via orthology, IEA based on Bad (Rno)
- bcl2 (B-cell CLL/lymphoma 2): implicated via orthology, IEA based on Bcl2 (Rno)
- birc2 (baculoviral IAP repeat containing 2): marker via orthology, IEA based on BIRC3 (Hsa)
- brca1: marker via orthology, IEA based on BRCA1 (Hsa) | implicated via orthology, IEA based on BRCA1 (Hsa)
- brd4 (bromodomain containing 4): implicated via orthology, IEA based on BRD4 (Hsa)
- calr (calreticulin): implicated via orthology, IEA based on CALR (Hsa) | marker via orthology, IEA based on CALR (Hsa)
- casp3.2 (caspase 3, gene 2): implicated via orthology, IEA based on CASP3 (Hsa) | marker via orthology, IEA based on CASP3 (Hsa)
- casp7 (caspase 7): implicated via orthology, IEA based on CASP7 (Hsa)
- cbs (cystathionine-beta-synthase): implicated via orthology, IEA based on CYS4 (Sce)
- ccl4 (C-C motif chemokine ligand 4): marker via orthology, IEA based on Ccl3 (Rno)
- ccnd2 (cyclin D2): marker via orthology, IEA based on Ccnd2 (Rno)
- ccng2 (cyclin G2): marker via orthology, IEA based on CCNG2 (Hsa)
- chaf1a (chromatin assembly factor 1 subunit A): implicated via orthology, IEA based on CHAF1A (Hsa) | marker via orthology, IEA based on CHAF1A (Hsa)
- chka (choline kinase alpha): marker via orthology, IEA based on Chka (Rno)
- chuk (component of inhibitor of nuclear factor kappa B kinase complex): marker via orthology, IEA based on CHUK (Hsa)
- col6a3 (collagen type VI alpha 3 chain): marker via orthology, IEA based on COL6A3 (Hsa)
- cripto (cripto, EGF-CFC family member gene 1): implicated via orthology, IEA based on CRIPTO (Hsa)
- crp.1 (C-reactive protein, pentraxin-related, gene 1): marker via orthology, IEA based on Crp (Rno)
- crp.2 (C-reactive protein, pentraxin-related, gene 2): marker via orthology, IEA based on Crp (Rno)
- csnk1d (casein kinase 1 delta): marker via orthology, IEA based on CSNK1D (Hsa)
- csnk1e (casein kinase 1 epsilon): marker via orthology, IEA based on CSNK1E (Hsa)
- ctns (cystinosin, lysosomal cystine transporter): implicated via orthology, IEA based on ERS1 (Sce)
- cyp24a1 (cytochrome P450 family 24 subfamily A member 1): marker via orthology, IEA based on CYP24A1 (Hsa) | implicated via orthology, IEA based on CYP24A1 (Hsa)
- esr2 (estrogen receptor 2): implicated via orthology, IEA based on Esr2 (Rno)
- ezh2 (enhancer of zeste 2 polycomb repressive complex 2 subunit): marker via orthology, IEA based on EZH2 (Hsa)
- fgfr4 (fibroblast growth factor receptor 4): marker via orthology, IEA based on FGFR4 (Hsa)
- gpx1 (glutathione peroxidase 1): marker via orthology, IEA based on GPX1 (Hsa)
- gpx4 (glutathione peroxidase 4): marker via orthology, IEA based on GPX4 (Hsa)
- gsk3b (glycogen synthase kinase 3 beta): marker via orthology, IEA based on Gsk3b (Rno)
- hsp90aa1 (heat shock protein 90kDa alpha family class A member 1): marker via orthology, IEA based on HSP90AA1 (Hsa)
- htra1 (htra serine peptidase 1): implicated via orthology, IEA based on HTRA1 (Hsa)
- htra4 (htra serine peptidase 4): implicated via orthology, IEA based on HTRA1 (Hsa)
- ikbkb (inhibitor of kappa light polypeptide gene enhancer in B-cells, kinase beta): marker via orthology, IEA based on Ikbkb (Rno)
- il10 (interleukin 10): implicated via orthology, IEA based on IL10 (Hsa)
- il7r (interleukin 7 receptor): implicated via orthology, IEA based on IL7R (Hsa)
- jak2 (Janus kinase 2 (a protein tyrosine kinase)): marker via orthology, IEA based on Jak2 (Rno)
- junb (jun B proto-oncogene): marker via orthology, IEA based on JUNB (Hsa)
- kdm3a (lysine (K)-specific demethylase 3A): implicated via orthology, IEA based on KDM3A (Hsa)
- kdm5c (lysine demethylase 5C): marker via orthology, IEA based on KDM5C (Hsa)
- lgals3 (lectin, galactoside-binding, soluble, 3): marker via orthology, IEA based on Lgals3 (Rno)
- lif (LIF, interleukin 6 family cytokine): marker via orthology, IEA based on LIF (Hsa)
- LOC100485197 (mucin-2): marker via orthology, IEA based on Muc2 (Rno)
- LOC100485356 (mucin-2): marker via orthology, IEA based on Muc2 (Rno)
- LOC100485405 (mucin-2): marker via orthology, IEA based on Muc2 (Rno)
- LOC100487769 (C-reactive protein): marker via orthology, IEA based on Crp (Rno)
- LOC100489587 (C-reactive protein): marker via orthology, IEA based on Crp (Rno)
- LOC100489659 (C-reactive protein): marker via orthology, IEA based on Crp (Rno)
- LOC100489735 (matrix metalloproteinase-18): marker via orthology, IEA based on Mmp3 (Rno)
- LOC100489750 (C-reactive protein): marker via orthology, IEA based on Crp (Rno)
- LOC100490280 (mucin-2): marker via orthology, IEA based on Muc2 (Rno)
- LOC100490728 (major histocompatibility complex class I-related gene protein-like): marker via orthology, IEA based on AZGP1 (Hsa)
- LOC100490829 (C-reactive protein): marker via orthology, IEA based on Crp (Rno)
- LOC100491214 (matrix metalloproteinase-18): marker via orthology, IEA based on Mmp3 (Rno)
- LOC100491547 (matrix metalloproteinase-18): marker via orthology, IEA based on Mmp3 (Rno)
- LOC100492329 (mucin-2): marker via orthology, IEA based on Muc2 (Rno)
- LOC100494113 (mucin-2): marker via orthology, IEA based on Muc2 (Rno)
- LOC100494645 (C-reactive protein): marker via orthology, IEA based on Crp (Rno)
- LOC100494747 (mucin-2): marker via orthology, IEA based on Muc2 (Rno)
- LOC100497756 (mucin-2): marker via orthology, IEA based on Muc2 (Rno)
- LOC100498223 (mucin-2): marker via orthology, IEA based on Muc2 (Rno)
- LOC100498375 (mucin-2): marker via orthology, IEA based on Muc2 (Rno)
- LOC101730495 (C-reactive protein): marker via orthology, IEA based on Crp (Rno)
- LOC105946710 (C-C motif chemokine 4 homolog): marker via orthology, IEA based on Ccl3 (Rno)
- LOC108644479 (C-reactive protein): marker via orthology, IEA based on Crp (Rno)
- lrp1b (LDL receptor related protein 1B): implicated via orthology, IEA based on LRP1B (Hsa)
- mapk1 (mitogen-activated protein kinase 1): marker via orthology, IEA based on Mapk1 (Rno)
- mapk14 (mitogen-activated protein kinase 14): implicated via orthology, IEA based on MAPK14 (Hsa)
- mcl1 (MCL1, BCL2 family apoptosis regulator): marker via orthology, IEA based on MCL1 (Hsa)
- MGC108147 (MGC108147 protein): marker via orthology, IEA based on Crp (Rno)
- mhc1-uaa (major histocompatibility complex, class I, UA alpha chain): marker via orthology, IEA based on AZGP1 (Hsa)
- mhc1-uba1.2 (major histocompatibility complex, class 1, UB alpha chain, subfamily 1, member 2): marker via orthology, IEA based on AZGP1 (Hsa)
- mhc1-uba12 (major histocompatibility complex, class 1, UB alpha chain, subfamily 12): marker via orthology, IEA based on AZGP1 (Hsa)
- mhc1-uba13 (major histocompatibility complex, class 1, UB alpha chain, subfamily 13, member 1): marker via orthology, IEA based on AZGP1 (Hsa)
- mhc1-uba13.3 (major histocompatibility complex, class 1, UB alpha chain, subfamily 13, member 3): marker via orthology, IEA based on AZGP1 (Hsa)
- mhc1-uba13.4 (major histocompatibility complex, class 1, UB alpha chain, subfamily 13, member 4): marker via orthology, IEA based on AZGP1 (Hsa)
- mhc1-uba16 (major histocompatibility complex, class 1, UB alpha chain, subfamily 16, member 1): marker via orthology, IEA based on AZGP1 (Hsa)
- mhc1-uba16.2 (major histocompatibility complex, class 1, UB alpha chain, subfamily 16 member 2): marker via orthology, IEA based on AZGP1 (Hsa)
- mhc1-uba16.3 (major histocompatibility complex, class 1, UB alpha chain, subfamily 16, member 3): marker via orthology, IEA based on AZGP1 (Hsa)
- mhc1-uba2.2 (major histocompatibility complex, class 1, UB alpha chain, subfamily 2, member 2): marker via orthology, IEA based on AZGP1 (Hsa)
- mhc1-uba4 (major histocompatibility complex, class 1, UB alpha chain, subfamily 4): marker via orthology, IEA based on AZGP1 (Hsa)
- mhc1-uba5 (major histocompatibility complex, class 1, UB alpha chain, subfamily 5): marker via orthology, IEA based on AZGP1 (Hsa)
- mhc1-uba6 (major histocompatibility complex, class 1, UB alpha chain, subfamily 6, member 1): marker via orthology, IEA based on AZGP1 (Hsa)
- mhc1-uba7.6 (major histocompatibility complex, class 1, UB alpha chain, subfamily 7, member 6): marker via orthology, IEA based on AZGP1 (Hsa)
- mhc1-uca (major histocompatibility complex, class 1, UC alpha chain): marker via orthology, IEA based on AZGP1 (Hsa)
- mhc1-uda (major histocompatibility complex, class 1, UD alpha chain): marker via orthology, IEA based on AZGP1 (Hsa)
- mki67 (marker of proliferation Ki-67): marker via orthology, IEA based on Mki67 (Rno)
- mlh1 (mutL homolog 1): marker via orthology, IEA based on MLH1 (Hsa)
- mre11 (MRE11 homolog, double strand break repair nuclease): implicated via orthology, IEA based on MRE11 (Hsa)
- msh2 (mutS homolog 2): implicated via orthology, IEA based on MSH2 (Hsa) | marker via orthology, IEA based on MSH2 (Hsa)
- mtor (mechanistic target of rapamycin kinase): marker via orthology, IEA based on Mtor (Rno)
- mtus1 (microtubule associated scaffold protein 1): marker via orthology, IEA based on MTUS1 (Hsa)
- muc2 (mucin 2, oligomeric mucus/gel-forming): marker via orthology, IEA based on Muc2 (Rno)
- mycbp2 (MYC binding protein 2, E3 ubiquitin protein ligase): marker via orthology, IEA based on MYCBP2 (Hsa)
- ncoa6 (nuclear receptor coactivator 6): implicated via orthology, IEA based on NCOA6 (Hsa)
- nelfcd (negative elongation factor complex member C/D): marker via orthology, IEA based on NELFCD (Hsa)
- nf1 (neurofibromin 1): marker via orthology, IEA based on NF1 (Hsa)
- nqo1 (NAD(P)H dehydrogenase, quinone 1): implicated via orthology, IEA based on Nqo1 (Rno)
- nr5a2 (nuclear receptor subfamily 5 group A member 2): marker via orthology, IEA based on NR5A2 (Hsa)
- pik3r2 (phosphoinositide-3-kinase regulatory subunit 2): marker via orthology, IEA based on PIK3R2 (Hsa)
- pik3r5 (phosphoinositide-3-kinase regulatory subunit 5): implicated via orthology, IEA based on PIK3R5 (Hsa)
- plcg1 (phospholipase C gamma 1): marker via orthology, IEA based on Plcg1 (Rno)
- plk4 (polo like kinase 4): marker via orthology, IEA based on PLK4 (Hsa)
- pparg (peroxisome proliferator activated receptor gamma): implicated via orthology, IEA based on PPARG (Hsa)
- prkaa1 (protein kinase, AMP-activated, alpha 1 catalytic subunit): implicated via orthology, IEA based on PRKAA1 (Hsa)
- pten (phosphatase and tensin homolog): marker via orthology, IEA based on PTEN (Hsa)
- ptgds (prostaglandin D2 synthase): marker via orthology, IEA based on Lcn2 (Rno)
- ptger3 (prostaglandin E receptor 3): marker via orthology, IEA based on Ptger3 (Rno)
- ptpn13 (protein tyrosine phosphatase non-receptor type 13): implicated via orthology, IEA based on PTPN13 (Hsa)
- rad52 (RAD52 homolog, DNA repair protein): implicated via orthology, IEA based on RAD52 (Hsa)
- rictor (RPTOR independent companion of MTOR, complex 2): implicated via orthology, IEA based on RICTOR (Hsa) | marker via orthology, IEA based on RICTOR (Hsa)
- riok1 (RIO kinase 1): implicated via orthology, IEA based on RIO1 (Sce)
- rnf43 (ring finger protein 43): marker via orthology, IEA based on RNF43 (Hsa)
- rps6kb1 (ribosomal protein S6 kinase B1): marker via orthology, IEA based on Rps6kb1 (Rno)
- slc7a5 (solute carrier family 7 member 5): implicated via orthology, IEA based on SLC7A5 (Hsa)
- slco1b3 (solute carrier organic anion transporter family member 1B3): marker via orthology, IEA based on SLCO1B3 (Hsa)
- smad2 (SMAD family member 2): marker via orthology, IEA based on Smad2 (Rno)
- smad4 (SMAD family member 4): marker via orthology, IEA based on Smad4 (Rno); IEA based on SMAD4 (Hsa)
- smo (smoothened, frizzled class receptor): marker via orthology, IEA based on SMO (Hsa)
- src (SRC proto-oncogene, non-receptor tyrosine kinase): implicated via orthology, IEA based on SRC (Hsa)
- srsf1 (serine/arginine-rich splicing factor 1): marker via orthology, IEA based on SRSF1 (Hsa)
- stat3 (signal transducer and activator of transcription 3 gene 1): marker via orthology, IEA based on Stat3 (Rno); IEA based on STAT3 (Hsa)
- stat3.2 (signal transducer and activator of transcription 3, gene 2): marker via orthology, IEA based on Stat3 (Rno); IEA based on STAT3 (Hsa)
- tff3.2 (trefoil factor 3, gene 2): marker via orthology, IEA based on Tff3 (Rno)
- tgfb1 (transforming growth factor beta 1): marker via orthology, IEA based on Tgfb1 (Rno)
- tgfbr2 (transforming growth factor beta receptor 2): implicated via orthology, IEA based on TGFBR2 (Hsa)
- tle5 (TLE family member 5, transcriptional modulator): marker via orthology, IEA based on TLE5 (Hsa)
- tnfrsf10b (tumor necrosis factor receptor superfamily member 10b): marker via orthology, IEA based on Tnfrsf10b (Rno)
- ubr5 (ubiquitin protein ligase E3 component n-recognin 5): marker via orthology, IEA based on UBR5 (Hsa)
- vegfa (vascular endothelial growth factor A): marker via orthology, IEA based on Vegfa (Rno)
- vegfb (vascular endothelial growth factor B): marker via orthology, IEA based on Vegfa (Rno)
- wnt5a (Wnt family member 5A): marker via orthology, IEA based on Wnt5a (Rno)
- XB5810166 (uncharacterized XB5810166): marker via orthology, IEA based on Crp (Rno)
- XB5886928 (uncharacterized XB5886928): marker via orthology, IEA based on Crp (Rno)

Further genes annotated to more specific terms (70):
- stat1 (signal transducer and activator of transcription 1)
- fut2 (fucosyltransferase 2 (H blood group))
- srsf4 (serine/arginine-rich splicing factor 4)
- abhd5 (abhydrolase domain containing 5)
- axin2 (axin 2)
- LOC100490385 (glutathione S-transferase P 1)
- smc2 (structural maintenance of chromosomes 2)
- eef2 (eukaryotic translation elongation factor 2, gene 1)
- mmp9.2 (matrix metallopeptidase 9 gene 2)
- anxa7 (annexin A7)
- kmt2d (lysine methyltransferase 2D)
- daxx (death-associated protein 6)
- chd4 (chromodomain helicase DNA binding protein 4)
- pcsk5 (proprotein convertase subtilisin/kexin type 5)
- ca12 (carbonic anhydrase XII)
- fut1 (fucosyltransferase 1 (H blood group))
- eef2.2 (eukaryotic translation elongation factor 2, gene 2)
- srsf5 (serine/arginine-rich splicing factor 5)
- gstk1 (glutathione S-transferase kappa 1)
- pole (polymerase (DNA directed), epsilon, catalytic subunit)
- LOC100487812 (galactoside 2-alpha-L-fucosyltransferase 2)
- LOC100493140 (perforin-1)
- nos2 (nitric oxide synthase 2)
- mhc2-daa (major histocompatibility complex, class II, DA alpha)
- crkl (v-crk avian sarcoma virus CT10 oncogene homolog-like)
- tet2 (tet methylcytosine dioxygenase 2)
- srsf6 (serine/arginine-rich splicing factor 6)
- LOC100489487 (perforin-1)
- slc67a1 (solute carrier family 67 member 1)
- gsto2 (glutathione S-transferase omega 2)
- pfas (phosphoribosylformylglycinamidine synthase)
- csf1r (colony stimulating factor 1 receptor)
- myd88 (myeloid differentiation primary response 88)
- stat6 (signal transducer and activator of transcription 6)
- efnb2 (ephrin B2)
- fosl2 (FOS-like antigen 2)
- runx1 (RUNX family transcription factor 1)
- tnfrsf1a (TNF receptor superfamily member 1A)
- pik3r3 (phosphoinositide-3-kinase regulatory subunit 3)
- hpgd (15-hydroxyprostaglandin dehydrogenase)
- LOC100493300 (perforin-1)
- prf1.2 (perforin 1 gene 2)
- hmgb1 (high mobility group box 1)
- prf1 (perforin 1)
- kdm6a (lysine demethylase 6A)
- rac1 (Rac family small GTPase 1)
- gstt1 (glutathione S-transferase theta 1)
- ctnnb1 (catenin beta 1)
- braf (B-Raf proto-oncogene, serine/threonine kinase)
- LOC101732506 (perforin-1)
- gata1 (GATA binding protein 1)
- igf2r (insulin like growth factor 2 receptor)
- LOC101730710 (glutathione S-transferase P 1)
- lox (lysyl oxidase)
- tyms (thymidylate synthetase)
- mgmt (O-6-methylguanine-DNA methyltransferase)
- mmp2 (matrix metallopeptidase 2)
- fosl1 (FOS-like antigen 1)
- bax (BCL2-associated X protein)
- fech (ferrochelatase)
- LOC100497569 (galactoside 2-alpha-L-fucosyltransferase 2)
- tnfrsf17 (TNF receptor superfamily member 17)
- pik3ca (phosphatidylinositol-4,5-bisphosphate 3-kinase catalytic subunit alpha)
- tgfb2 (transforming growth factor beta 2)
- foxa1 (forkhead box A1)
- stat5b (signal transducer and activator of transcription 5B)
- map2k7 (mitogen-activated protein kinase kinase 7)
- uba52 (ubiquitin A-52 residue ribosomal protein fusion product 1)
- rnaset2 (ribonuclease T2)
- tlr3 (toll like receptor 3)

Disease: colon cancer
A colorectal cancer that is located in the colon.
Identifier: DOID:219
Synonyms: cancer of colon; cancer of the colon; Colon Cancers; colonic cancer; colonic cancers; malignant tumor of colon
Parent terms: is a Colonic Neoplasms; is a colorectal cancer
Child terms with annotated genes: descending colon cancer (1); colon carcinoma (83); ascending colon cancer (2)
